Curated Gene Ontology annotations of one organism
Evidence codes: IPI physical interaction

protein binding (molecular function, GO:0005515)
- ERalpha (Estrogen receptor): enables, IPI with UniProtKB:Q86YN6 PMID:11854298

Organism: Zoarces viviparus
